Lumiracoxib Action Pathway
Mus musculus, SMPDB, Enrichment Map gene sets

Identifier: SMP0000699
Note: members projected from human orthologs

Genes (28):
- Akr1c18 (aldo-keto reductase family 1, member C18)
- Alox12 (arachidonate 12-lipoxygenase)
- Alox12b (arachidonate 12-lipoxygenase, 12R type)
- Alox15 (arachidonate 15-lipoxygenase)
- Alox5 (arachidonate 5-lipoxygenase)
- Alox8 (arachidonate 8-lipoxygenase)
- Cbr1 (carbonyl reductase 1)
- Cyp2b10 (cytochrome P450, family 2, subfamily b, polypeptide 10)
- Cyp2c65 (cytochrome P450, family 2, subfamily c, polypeptide 65)
- Cyp2e1 (cytochrome P450, family 2, subfamily e, polypeptide 1)
- Cyp2j6 (cytochrome P450, family 2, subfamily j, polypeptide 6)
- Cyp2u1 (cytochrome P450, family 2, subfamily u, polypeptide 1)
- Cyp4a32 (cytochrome P450, family 4, subfamily a, polypeptide 32)
- Cyp4f15 (cytochrome P450, family 4, subfamily f, polypeptide 15)
- Cyp4f17 (cytochrome P450, family 4, subfamily f, polypeptide 17)
- Cyp4f18 (cytochrome P450, family 4, subfamily f, polypeptide 18)
- Ephx2 (epoxide hydrolase 2, cytoplasmic)
- Ggt1 (gamma-glutamyltransferase 1)
- Gpx1 (glutathione peroxidase 1)
- Lta4h (leukotriene A4 hydrolase)
- Ltc4s (leukotriene C4 synthase)
- Prxl2b (peroxiredoxin like 2B)
- Ptgds (prostaglandin D2 synthase (brain))
- Ptges (prostaglandin E synthase)
- Ptgis (prostaglandin I2 (prostacyclin) synthase)
- Ptgs1 (prostaglandin-endoperoxide synthase 1)
- Ptgs2 (prostaglandin-endoperoxide synthase 2)
- Tbxas1 (thromboxane A synthase 1, platelet)
